# APLF

Organism: Homo sapiens
Source: Enrichr library BioPlex 2017
Set type: proteins that physically interact with the named protein or belong to its complex
Resource: http://bioplex.hms.harvard.edu/

Genes (26):
H2AC21, SUPT16H, XRCC5, TDP1, H2AC11, HLTF, POLB, CETN2, XRCC4, H3-7, MACROH2A1, PARP2, CHD1L, XPC, MSH3, XRCC1, SSRP1, MACROH2A2, CST4, H2BC1, ZG16B, PARP1, LIG4, CST1, XRCC6,
LIG3
